Curated Gene Ontology annotations of one organism
Evidence codes: EXP inferred from experiment

extracellular region (cellular component, GO:0005576)
- C0HKN3 (Caerulein precursor fragment-related peptide R1): located in, EXP PMID:27290612
- C0HKP4 (Peptide PGLa-R6): located in, EXP PMID:27290612
- C0HKN4 (Caerulein precursor fragment-related peptide R2): located in, EXP PMID:27290612
- C0HKM8 (Caerulein precursor fragment R4): located in, EXP PMID:27290612
- C0HKM9 (Caerulein precursor fragment R5): located in, EXP PMID:27290612
- C0HKP0 (Peptide PGLa-R2): located in, EXP PMID:27290612
- C0HKN7 (Magainin-R2): located in, EXP PMID:27290612
- C0HKN1 (Caerulein precursor fragment R7): located in, EXP PMID:27290612
- C0HKN9 (Peptide PGLa-R1): located in, EXP PMID:27290612
- C0HKN8 (Magainin-R3): located in, EXP PMID:27290612
- C0HKP2 (Peptide PGLa-R4): located in, EXP PMID:27290612
- C0HKN0 (Caerulein precursor fragment R6): located in, EXP PMID:27290612
- C0HKN2 (Caerulein precursor fragment R8): located in, EXP PMID:27290612
- C0HKM7 (Caerulein precursor fragment R3): located in, EXP PMID:27290612
- C0HKP1 (Peptide PGLa-R3): located in, EXP PMID:27290612
- C0HKN5 (Caerulein precursor fragment-related peptide R3): located in, EXP PMID:27290612
- C0HKP6 (Xenoposin precursor fragment R2): located in, EXP PMID:27290612
- C0HKP5 (Xenoposin precursor fragment R1): located in, EXP PMID:27290612
- C0HKM5 (Caerulein precursor fragment R1): located in, EXP PMID:27290612
- C0HKM4 (Caerulein): located in, EXP PMID:27290612
- C0HKN6 (Magainin-R1): located in, EXP PMID:27290612
- C0HKP7 (Xenoposin precursor fragment R3): located in, EXP PMID:27290612
- C0HKP3 (Peptide PGLa-R5): located in, EXP PMID:27290612
- C0HKM6 (Caerulein precursor fragment R2): located in, EXP PMID:27290612

Organism: Xenopus ruwenzoriensis
